Ccnf
Mus musculus, miEAA, miRTarBase mature

microRNAs (2):
- mmu-miR-541-5p
- mmu-miR-9-5p
